Organism: Homo sapiens
Source: Harmonizome dataset DisGeNET Gene-Disease Associations
Set type: disease
Association: gene-disease associations curated from genetic association studies
Measurement: genetic association by data aggregation from genome-wide association and other genetic association studies

Genes (135):
AHSA1, AIMP2, AKT1, AKT2, ALB, ALCAM, ANOS1, APBA2, APC, ARID1A, ASRGL1, ATG10, AURKA, BCL2, BHLHA9, BTRC, CASP3, CCN4, CCND1, CCR1, CD200R1, CD68, CDH1, CDH3, CDKN1A,
CHUK, CKAP4, CRK, CTCF, CTNNB1, CXCL13, DEPDC1, DLX5, DLX6, DNMT3A, DNMT3B, EGFR, EIF4A1, EMD, ENO1, EPS15L1, ERBB2, ESR1, ESRRG, ETV5, FGFR1, FGFR2, FOXA2, FOXC1, FOXO1,
GABPA, GCA, GDE1, GLI2, GRAP2, HAND2, HCRT, HCRTR2, HIF1A, HMGA1, HMGA2, IGF2, IL6, INHBB, INSIG2, JAG2, JAZF1, JPH4, JPT1, KDM1A, KDR, KRAS, LCT, LTF, MAP3K20,
MAPK1, MAPK14, MAPK8IP2, MBTPS2, MID1, MMP11, MRC1, MTOR, MYC, NFE2L2, NME1, NMU, NR4A1, PAX2, PCDH10, PCNA, PDCD4, PGR, PIK3CA, PIK3CB, PIK3CD, PIK3CG, PIK3R1, PIN1, PLAA,
PLAU, POLDIP2, POLE, PRDX6, PROM1, PTEN, PTGER4, QTRT1, RANGAP1, RASSF1, RNF19A, RPE65, RUNX1, S100A6, SCGB2A1, SEM1, SESN2, SLC12A9, SNX3, SPP1, STAT3, STK11, TACSTD2, TAF1, TET1,
TP53, TP63, UGT8, USP14, UVRAG, VEGFB, VPS11, WNT10B, WNT7A, ZFHX3

Gene set: Ectrodactyly
A condition in which middle parts of the hands and/or feet (digits and meta-carpals and -tarsals) are missing giving a cleft appearance. The severity is very variable ranging from slightly hypoplastic 3rd toe/fingers over absent 2nd or 3rd toes/fingers as far as oligo- or monodactyl hands and/or feet. (Human Phenotype Ontology, HP_0100257)
Link: https://www.disgenet.org/browser/0/1/0/C1851841
